Compounds and their targets, Probes & Drugs
Organism: Homo sapiens

VALIENAMINE: MGAM (biochemical pActivity 4.0); SIS (biochemical pActivity 4.28)
QUINALDIC ACID: MGAM (biochemical pActivity 4.27)
Gentisin: MGAM (biochemical pActivity 4.5)
GENTIAKOCHIANIN: MGAM (biochemical pActivity 4.51); MAOA (biochemical pActivity 5.07)
DE-O-SULFONATED KOTALANOL: MGAM (biochemical pActivity 7.52)
Glycovir: MGAM (inhibitor)
TP-020n: MGAT2 (biochemical pActivity 5.48)
JTP 103237: MGAT2 (biochemical pActivity 7.72)
BMS-963272: MGAT2 (biochemical pActivity 8.15; cellular pActivity 7.48); MOGAT2 (inhibitor; biochemical pActivity 8.15)
PD181557: MGLL (biochemical pActivity 4.37); FAAH (biochemical pActivity 6.8)
PD085111: MGLL (biochemical pActivity 4.47); ESR1 (cellular pActivity 6.2); ESR2 (cellular pActivity 7.64)
WAY-296631: MGLL (biochemical pActivity 4.5)
PD181732: MGLL (biochemical pActivity 4.51); FAAH (biochemical pActivity 6.28)
PD181912: MGLL (biochemical pActivity 4.51); FAAH (biochemical pActivity 6.28)
PD243702: MGLL (biochemical pActivity 4.61)
PD168638: MGLL (biochemical pActivity 4.68); PHGDH (biochemical pActivity 4.34); FBP1 (covalent)
PD181558: MGLL (biochemical pActivity 4.96); FAAH (biochemical pActivity 7.72)
O-Arachidonoyl Glycidol: MGLL (biochemical pActivity 5.04); FAAH (biochemical pActivity 5.14)
MAGL Inhibitor 21: MGLL (biochemical pActivity 5.05); FAAH (biochemical pActivity 4.56)
PD137016: MGLL (biochemical pActivity 6.02); FAAH (covalent; biochemical pActivity 7.53); ABHD6 (biochemical pActivity 8.0)
EUPHOL: MGLL (biochemical pActivity 6.5)
JW 618: MGLL (biochemical pActivity 6.66; cellular pActivity 8.16)
PD242488: MGLL (biochemical pActivity 6.89); FAAH (biochemical pActivity 7.47)
MAGL-IN-1: MGLL (biochemical pActivity 7.1)
PD243536: MGLL (biochemical pActivity 7.55)
PD243489: MGLL (biochemical pActivity 7.58); FAAH (biochemical pActivity 5.1)
Azetidinyl-piperazine derivative 3: MGLL (biochemical pActivity 7.92)
JW 642: MGLL (biochemical pActivity 7.98; cellular pActivity 7.78)
PD243438: MGLL (biochemical pActivity 8.0)
SI-2043: MGLL (biochemical pActivity 8.44)
PD185870: MGLL (biochemical pActivity 9.55); FAAH (biochemical pActivity 8.52); CNR1 (biochemical pActivity 7.92)
CHEMBL3613162: MGLL (cellular pActivity 5.1); ABHD6 (cellular pActivity 7.14)
PD134889: MGLL (covalent); FAAH (covalent)
PD134890: MGLL (covalent); FAAH (covalent)
PD134892: MGLL (covalent); FAAH (covalent)
PD134893: MGLL (covalent); FAAH (covalent)
PD134895: MGLL (covalent); FAAH (covalent)
PD134896: MGLL (covalent); FAAH (covalent)
PD134897: MGLL (covalent); FAAH (covalent)
PD134898: MGLL (covalent); FAAH (covalent)
